activin receptor complex
Macaca mulatta, Gene Ontology annotations

A protein complex that acts as an activin receptor. Heterodimeric activin receptors, comprising one Type I activin receptor and one Type II receptor polypeptide, and heterotrimeric receptors have been observed.

Identifier: GO:0048179
Parent terms: is a plasma membrane signaling receptor complex; is a serine/threonine protein kinase complex
Aspect: cellular component
Evidence codes: IBA biological aspect of ancestor; IEA electronic annotation

Genes annotated directly (6):
- ACVR1 (activin A receptor type 1): part of, IEA
- ACVR1B (activin A receptor type 1B): part of, IBA; IEA
- ACVR1C (activin A receptor type 1C): part of, IBA; IEA
- ACVR2B (activin A receptor type 2B): part of, IBA
- TGFBR1 (transforming growth factor beta receptor 1): part of, IBA
- TGFBR2 (transforming growth factor beta receptor 2): part of, IBA
